microRNA set: upregulated in male
Species: Homo sapiens
Database: miEAA, Published Age gender mature

microRNAs (58):
- hsa-let-7c-5p
- hsa-let-7d-5p
- hsa-miR-101-3p
- hsa-miR-103a-3p
- hsa-miR-107
- hsa-miR-126-3p
- hsa-miR-1281
- hsa-miR-130a-3p
- hsa-miR-130b-3p
- hsa-miR-146b-3p
- hsa-miR-146b-5p
- hsa-miR-151a-5p
- hsa-miR-155-5p
- hsa-miR-17-5p
- hsa-miR-181a-3p
- hsa-miR-181b-5p
- hsa-miR-181c-5p
- hsa-miR-182-5p
- hsa-miR-183-3p
- hsa-miR-183-5p
- hsa-miR-18b-5p
- hsa-miR-191-3p
- hsa-miR-198
- hsa-miR-200c-3p
- hsa-miR-20b-5p
- hsa-miR-219a-1-3p
- hsa-miR-221-3p
- hsa-miR-222-3p
- hsa-miR-26a-5p
- hsa-miR-26b-5p
- hsa-miR-28-5p
- hsa-miR-29b-2-5p
- hsa-miR-30c-2-3p
- hsa-miR-376c-3p
- hsa-miR-378a-3p
- hsa-miR-379-5p
- hsa-miR-424-3p
- hsa-miR-449a
- hsa-miR-454-3p
- hsa-miR-455-5p
- hsa-miR-485-3p
- hsa-miR-497-3p
- hsa-miR-499a-3p
- hsa-miR-502-3p
- hsa-miR-505-5p
- hsa-miR-548c-3p
- hsa-miR-548i
- hsa-miR-551b-5p
- hsa-miR-571
- hsa-miR-578
- hsa-miR-581
- hsa-miR-598-3p
- hsa-miR-614
- hsa-miR-628-3p
- hsa-miR-652-3p
- hsa-miR-769-5p
- hsa-miR-93-5p
- hsa-miR-941
